Organism: Homo sapiens
Source: DSigDB
Evidence: text mining of abstracts

Genes named with it (28):
- ACO1 (aconitase 1): PMID 25105836, 23499446, 23499446, 20490541, 23637460, 24971531
- ADSL (adenylosuccinate lyase): PMID 22551392, 22551392, 22531684, 20937351, 20693687, 21963434
- ATP8A2 (ATPase phospholipid transporting 8A2): PMID 24322372, 23893112, 20441545, 22904323, 20064937, 20484676
- CD4 (CD4 molecule): PMID 21510778, 24195548, 24144897, 21414846, 23717394
- CFB (complement factor B): PMID 21847028, 23760793, 23450070, 24103325, 24829563, 24905401
- CLEC4D (C-type lectin domain family 4 member D): PMID 21792933, 22335940, 21215954, 20202172, 23335777, 22561013
- DECR1 (2,4-dienoyl-CoA reductase 1): PMID 24617260, 23886887, 19765334, 20371607, 20460169, 23967283
- DHODH (dihydroorotate dehydrogenase (quinone)): PMID 22542640, 24084894, 19932077, 22580100, 22580100
- DLD (dihydrolipoamide dehydrogenase): PMID 21965410, 20978192, 22898177, 23323446, 23633457
- HEBP1 (heme binding protein 1): PMID 21297955, 23365135, 22014577, 22014577, 22405071, 24098549
- HSD17B6 (hydroxysteroid 17-beta dehydrogenase 6): PMID 22458729, 21747813, 20175986, 23416842, 24242254
- IDH2 (isocitrate dehydrogenase (NADP(+)) 2): PMID 24276621, 23410661, 23410661, 22343896, 22343896
- ME3 (malic enzyme 3): PMID 22335940, 20133948, 23242919, 23886887, 20490541, 21468714
- MTR (5-methyltetrahydrofolate-homocysteine methyltransferase): PMID 23971970, 20347008, 20856685, 21510778, 21067468, 24668400
- NDUFA5 (NADH:ubiquinone oxidoreductase subunit A5): PMID 25049411, 22458729, 24617260, 22524437, 19765334, 22353371
- OPTN (optineurin): PMID 22101843, 21747813, 20100456, 20175986, 23396003, 21378180
- PC (pyruvate carboxylase): PMID 22335940, 23300594, 24045196, 22052553, 22539024, 24276621
- PCK2 (phosphoenolpyruvate carboxykinase 2, mitochondrial): PMID 22024451, 23436277, 24923559, 23330390, 22814110
- PDC (phosducin): PMID 23394078, 21174460, 20089045, 22024451, 23558182, 22458729
- PLXNA3 (plexin A3): PMID 20842166, 21748303, 22789031, 23724653, 22120904
- PPARG (peroxisome proliferator activated receptor gamma): PMID 20231875, 24917138, 22223844, 24098549, 23633457
- SETD2 (SET domain containing 2, histone lysine methyltransferase): PMID 20978192, 24098549, 23377827, 23076497, 23747014
- SLC7A1 (solute carrier family 7 member 1): PMID 24515965, 22075026, 22947507, 21672122, 20584819, 20647676
- SOD1 (superoxide dismutase 1): PMID 24039243, 23019358, 22947507, 20211146, 23076497
- SORD (sorbitol dehydrogenase): PMID 22014576, 22698672, 24758185, 24500761, 24189137
- SRY (sex determining region Y): PMID 22918448, 21270743, 22568150, 24144897, 23373554
- TSC1 (TSC complex subunit 1): PMID 20231875, 22866264, 22014577, 23185347, 22645311, 23747014
- USO1 (USO1 vesicle transport factor): PMID 21630274, 23499446, 22405071, 21849978, 22645311

Compound: fumaric acid
